Chromosome 4
Sus scrofa, miEAA, miRBase Chromosomes mature

microRNAs (16):
ssc-miR-124a, ssc-miR-137, ssc-miR-190b, ssc-miR-2411, ssc-miR-30b-3p, ssc-miR-30b-5p, ssc-miR-30d, ssc-miR-9-1, ssc-miR-92b-3p, ssc-miR-92b-5p, ssc-miR-9795-3p, ssc-miR-9810-3p, ssc-miR-9825-5p, ssc-miR-9839-5p, ssc-miR-9849-5p, ssc-miR-9858-5p
